# PTF1A (pancreas associated transcription factor 1a)

Organism: Homo sapiens
Source: ChEA3 tissue library, hematopoietic
Content: genes co-expressed with the factor in samples of this tissue

Co-expressed genes (300):
AC006070.12, CTD-2311B13.10, RP11-346K17.3, IGHVIII-13-1, SCP2D1, RP11-567B20.2, RP11-760D2.9, PPP1R10P1, CST5, RP11-856M7.8, CTB-179I1.3, OR4D9, RP11-614F17.1, LL0XNC01-138C3.2, DEFB119, USP17L5, USP17L27, USP17L28, USP17L29, USP17L30, SEPTIN14P4, RP13-379L11.3, RP11-386B13.1, NDUFB4P9, FXYD6P1,
SLC16A14P1, TBC1D3P7, WEE2, RP11-22N12.2, STON1-GTF2A1L, MRPL57P1, RPL35AP30, BTBD17, RP11-281O15.5, SAGE2P, FGFR3P6, KRT8P44, SPRR2A, GJB4, CTD-2126E3.5, STS, RP11-393K19.1, DRC10, ARHGAP42P1, MBL3P, RP5-966M1.4, BNIP3P20, GOLGA6C, RP11-219H23.1, FRMPD4,
CGB7, RP11-88H1.1, MAP3K6, OR6C7P, GXYLT1P6, KRT18P38, LRRC73, TMEM101, FTLP12, DUX4L35, NEURL3, RPSAP22, RP11-841C19.4, CD1D, SLC22A6, RP11-96A1.4, RFKP2, SDR9C7, USP24P1, BNIP3P8, ATP5PBP4, RP11-366M4.15, RP11-380I10.2, AC006994.3, ARPC3P1,
FBXL21P, RP11-293B20.2, SERPINB12, CDC42EP3P1, OR6C65, RP11-204E4.4, NEFHP1, THPO, NDUFAF2, PLA2G2F, ECI2, USP17L24, USP17L25, USP17L26, SDAD1P2, RAD21L1, A4GNT, RPL19P20, DEFB105A, RP11-46I8.1, SIAH1, RP11-554D14.4, SLC5A4P1, PROS2P, CMSS1,
OR4C5, MAPRE1P1, AC134915.1, RP11-212D19.5, MFAP1, ITPRIP, SLC25A18, RP11-553L6.3, DCUN1D3, AC105443.2, C19orf12, AC005534.6, C5orf47, LINC00266-2P, RP11-560I19.2, C16orf78, AQP4, PPP4R2, UGT3A1, GRK3, AC004899.3, AC006014.8, PGP, KIAA1549, C2orf69,
ZNF736P9Y, NPM1P4, MTND2P11, USP17L22, GPX5, BRIX1, NACAP5, GARIN3, EMC1, RP11-420H19.1, MAP1LC3P, C1orf87, PRSS50, AC005086.1, HIGD1AP10, KRT8P49, KRT18P67, SLFN13, RPL35P9, RP11-391J13.1, NCAPGP2, BMS1, CACNA2D3, MAGEL2, ATP10D,
PKD2L2, RP11-68D16.2, EIF4E3, RP11-639F1.2, RP11-757O6.6, OR51G2, AC130360.7, FRG1FP, NF1P4, LARP7, MED15P6, TMSB15A, PROKR2, SLC28A1, PAK1, AC016700.6, CYP4Z2P, GGA3, USP17L16P, TXNDC17, SPC25, PSMG4, OXCT1, PRR23D2, EIF4A1P7,
NECAB2, IL36B, KRTCAP3, OSBPL1A, PRICKLE3, FKBP3, RPS3AP9, LRRC37A11P, AC092664.1, GNAI1, VCPKMT, PRR23D1, KCNJ1, EIF4EBP2P1, FANCI, LRRC66, AC012065.5, SPRR2D, TBC1D3P5, RPS3AP32, GPR4, AC136289.1, NDUFAF4, PWWP2B, HMGB1P12,
NHSL1, ZIC4, RP11-814E24.3, WDR82P1, MYH7, KIF18BP1, RP11-793K1.1, NTM, CCDC60, POC5, AJUBA, C1orf115, ERBIN, REXO1L2P, TM9SF4, TPRXL, MTHFD2, FRG1GP, FIRRM, BDKRB1, GINS1, RP11-85G20.1, AC145141.1, LL0XNC01-131B10.2, UMAD1,
LINC01347, SHROOM1, CTD-2267D19.7, CSTL1, RP1-298M8.1, XCR1, TMEM132C, PMCHL2, ZNF22, SWI5, SEPTIN14P19, GS1-393G12.13, LGI1, GOLGA6A, RP11-140C5.3, RPS4Y1, ZBTB4, HDAC4, UFD1, SLC16A4, OFD1P17, PPIAP1, RPP38, ACTR3BP4, KCNMB2,
RBM33, EID3, RP3-401D24.1, DMBT1, RP11-645C24.4, AC005154.7, DNAH11, CICP27, GTF2IP20, CFAP36, ANP32BP1, KLKP1, MUC22, EID2B, WHAMM, PMCHL1, CTD-2200P10.1, ZFPM1, RP1-161C16.1, OR6K4P, SPHK2, TRAF3, DGAT2L6, INTS6P1, NPAP1P2,
AC008264.4, AK2P2, TUBA5P, SRRM1P2, SYMPK, CZIB, CLDN18, PSMD11, NUP214, USP17L2, HSD17B13, SLC22A8, SCNN1A, GGCT, SEC24B, AL353898.1, RFTN1, ZIM3, OGFRL1, RXFP4, EZH2, KCNU1, GOLGA8J, SLC6A10P, COX11
